GO term: carnitine biosynthetic process
Species: Candida albicans SC5314
Database: Gene Ontology annotations
Description: The chemical reactions and pathways resulting in the formation of carnitine (hydroxy-trimethyl aminobutyric acid), a compound that participates in the transfer of acyl groups across the inner mitochondrial membrane.
Identifier: GO:0045329
Synonyms: carnitine anabolism; carnitine biosynthesis; carnitine formation; carnitine synthesis; vitamin Bt biosynthesis; vitamin Bt biosynthetic process
Parent terms: is a amino-acid betaine biosynthetic process; is a carnitine metabolic process
Aspect: biological process
Evidence codes: IBA biological aspect of ancestor; IEA electronic annotation; IMP mutant phenotype

Genes annotated directly (4):
- CAALFM_C704310CA (uncharacterized protein): acts upstream of or within, IMP PMID:19289605 | involved in, IBA
- CAALFM_CR04880WA (threonine aldolase): acts upstream of or within, IMP PMID:19289605
- CAALFM_C502920WA (uncharacterized protein): acts upstream of or within, IMP PMID:19289605; IEA | involved in, IBA
- CAALFM_CR04870CA (uncharacterized protein): acts upstream of or within, IMP PMID:19289605
